# pyridoxal 5'-phosphate catabolic process

Organism: Canis lupus familiaris
Source: Gene Ontology annotations
Aspect: biological process
Evidence codes: IEA electronic annotation

The chemical reactions and pathways resulting in the breakdown of pyridoxal phosphate, pyridoxal phosphorylated at the hydroxymethyl group of C-5, the active form of vitamin B6.

Genes annotated directly (1):
- PDXP (pyridoxal phosphatase): involved in, IEA

Identifier: GO:0032361
Parent terms: is a vitamin B6 catabolic process; is a pyridoxal 5'-phosphate metabolic process; is a aldehyde catabolic process; is a organophosphate catabolic process
